Organism: Homo sapiens
Source: GenCC gene-disease validity submissions

Genes (1):
- CDH1 (cadherin 1): moderate (autosomal dominant, Ambry Genetics)

Disease: cleft soft palate
Identifier: MONDO:0007338
